# congenital fibrosis of the extraocular muscles 5

Organism: Mus musculus
Source: Alliance of Genome Resources disease annotations
Evidence codes: IEA electronic annotation

A congenital fibrosis of the extraocular muscles that has material basis in homozygous or compound heterozygous mutation in the COL25A1 gene on chromosome 4q25.

Associated genes (1):
- Col25a1 (collagen, type XXV, alpha 1): implicated via orthology, IEA based on COL25A1 (Hsa)

Identifier: DOID:0081020
Synonyms: CFEOM5; COL25A1-RELATED CONDITION; congenital fibrosis of extraocular muscles 5
Parent terms: is a autosomal recessive disease; is a congenital fibrosis of the extraocular muscles; is a Hereditary Eye Diseases
